Organism: Homo sapiens
Source: miEAA, NPInter mature

microRNAs (76):
hsa-miR-103a-2-5p, hsa-miR-1179, hsa-miR-1184, hsa-miR-1197, hsa-miR-1263, hsa-miR-1278, hsa-miR-1284, hsa-miR-130a-3p, hsa-miR-135a-5p, hsa-miR-135b-3p, hsa-miR-141-3p, hsa-miR-155-3p, hsa-miR-181b-5p, hsa-miR-192-3p, hsa-miR-194-5p, hsa-miR-200a-5p, hsa-miR-20a-3p, hsa-miR-218-2-3p, hsa-miR-224-5p, hsa-miR-23a-3p, hsa-miR-23b-3p, hsa-miR-300, hsa-miR-302a-3p, hsa-miR-3118, hsa-miR-3163,
hsa-miR-3171, hsa-miR-3185, hsa-miR-3194-5p, hsa-miR-32-3p, hsa-miR-329-3p, hsa-miR-33a-3p, hsa-miR-33b-3p, hsa-miR-342-3p, hsa-miR-362-3p, hsa-miR-370-3p, hsa-miR-378a-5p, hsa-miR-378b, hsa-miR-378c, hsa-miR-378d, hsa-miR-378e, hsa-miR-378f, hsa-miR-378h, hsa-miR-378i, hsa-miR-379-3p, hsa-miR-381-3p, hsa-miR-409-3p, hsa-miR-411-3p, hsa-miR-422a, hsa-miR-4263, hsa-miR-4282,
hsa-miR-431-5p, hsa-miR-4330, hsa-miR-450b-3p, hsa-miR-466, hsa-miR-491-3p, hsa-miR-498-5p, hsa-miR-499a-3p, hsa-miR-501-3p, hsa-miR-502-5p, hsa-miR-507, hsa-miR-510-5p, hsa-miR-513a-3p, hsa-miR-513b-5p, hsa-miR-520d-3p, hsa-miR-524-3p, hsa-miR-548c-3p, hsa-miR-557, hsa-miR-584-5p, hsa-miR-586, hsa-miR-590-3p, hsa-miR-603, hsa-miR-630, hsa-miR-647, hsa-miR-668-3p, hsa-miR-6893-3p,
hsa-miR-877-3p

microRNA set: FAM122B
